# oxidoreductase activity, acting on the CH-NH group of donors, quinone or similar compound as acceptor

Organism: Danio rerio
Source: Gene Ontology annotations
Aspect: molecular function
Evidence codes: IBA biological aspect of ancestor

Catalysis of an oxidation-reduction (redox) reaction in which a CH-NH group acts as a hydrogen or electron donor and reduces quinone or similar compound.

Genes annotated directly (1):
- prodh2 (proline dehydrogenase 2): enables, IBA

Further genes annotated to more specific terms (3):
prodhb, aifm2, prodha

Identifier: GO:0016649
Parent terms: is a oxidoreductase activity, acting on the CH-NH group of donors
Child terms with annotated genes: electron-transferring-flavoprotein dehydrogenase activity (1); proline dehydrogenase activity (3)
